# PTCHD3

Organism: Homo sapiens
Source: miEAA, miRTarBase mature

microRNAs (37):
hsa-miR-128-3p hsa-miR-1304-3p hsa-miR-150-5p hsa-miR-1915-3p hsa-miR-1976 hsa-miR-2116-3p hsa-miR-3606-5p hsa-miR-3655 hsa-miR-4251 hsa-miR-4267 hsa-miR-4279 hsa-miR-4294 hsa-miR-4303 hsa-miR-4329 hsa-miR-4713-5p hsa-miR-4722-3p hsa-miR-4726-3p hsa-miR-4772-3p hsa-miR-4793-3p hsa-miR-498-5p hsa-miR-508-5p hsa-miR-532-3p hsa-miR-542-3p hsa-miR-578 hsa-miR-6512-3p
hsa-miR-6720-5p hsa-miR-6727-3p hsa-miR-6747-3p hsa-miR-6758-3p hsa-miR-6761-5p hsa-miR-6764-5p hsa-miR-6778-3p hsa-miR-6840-3p hsa-miR-6890-3p hsa-miR-766-3p hsa-miR-7703 hsa-miR-921
